# positive regulation of lymphoid progenitor cell differentiation

Organism: Macaca mulatta
Source: Gene Ontology annotations
Aspect: biological process
Evidence codes: IEA electronic annotation

Any process that activates or increases the frequency, rate or extent of lymphoid progenitor cell differentiation.

Genes annotated directly (1):
- ZNHIT1 (zinc finger HIT-type containing 1): involved in, IEA

Further genes annotated to more specific terms (2):
NUDT21, ZBTB1

Identifier: GO:1905458
Synonyms: up regulation of lymphoid progenitor cell differentiation; up-regulation of lymphoid progenitor cell differentiation; upregulation of lymphoid progenitor cell differentiation
Parent terms: is a positive regulation of hematopoietic progenitor cell differentiation; is a regulation of lymphoid progenitor cell differentiation
Regulates: positively regulates lymphoid progenitor cell differentiation
Child terms with annotated genes: positive regulation of pro-T cell differentiation (1); positive regulation of pro-B cell differentiation (1)
